# PMC11211395__F3

Organism: Homo sapiens
Source: Harmonizome dataset PFOCR Pathway Figure Associations 2024
Set type: pathway
Association: protein-pathway associations extracted from figures in published literature
Measurement: association by literature curation

Dual role of sirtuins in cancer: biological functions and implications (Pathway Figure Optical Character Recognition, )

Genes (8):
ATR, BAX, PARP1, SIRT1, SIRT6, TDG, WRN, XPA

Study: PMC11211395
Link: https://pfocr.wikipathways.org/figures/PMC11211395__F3.html
